# carnitine transmembrane transport

Organism: Candida albicans SC5314
Source: Gene Ontology annotations
Aspect: biological process
Evidence codes: IBA biological aspect of ancestor

The directed movement of carnitine across a membrane.

Genes annotated directly (1):
- CRC1 (carnitine:acyl carnitine antiporter): involved in, IBA

Identifier: GO:1902603
Parent terms: is a carnitine transport; is a transmembrane transport
